Organism: Homo sapiens
Source: DGIdb

Targets (6):
- CHRNA1 (cholinergic receptor nicotinic alpha 1 subunit): inhibitor; ChEMBL
- CHRND (cholinergic receptor nicotinic delta subunit): inhibitor; ChEMBL
- CHRNB1 (cholinergic receptor nicotinic beta 1 subunit): inhibitor; ChEMBL
- CHRNA2 (cholinergic receptor nicotinic alpha 2 subunit): TEND, TdgClinicalTrial
- CHRNG (cholinergic receptor nicotinic gamma subunit): inhibitor; ChEMBL
- CHRNE (cholinergic receptor nicotinic epsilon subunit): inhibitor; ChEMBL

Compound: METOCURINE IODIDE
